nucleoside triphosphate adenylate kinase activity (GO:0046899)
Mus musculus, miEAA, GO Annotations indirect mature

microRNAs (1):
mmu-miR-223-3p
